Organism: Homo sapiens
Source: DIANA-TarBase v9

Targets supported by HITS-CLIP (359):
ABCD2, ABI1, ACAP2, ADCY9, AFF2, AFF4, AFTPH, AGAP2, AGO4, AGTPBP1, AHCTF1, AKAP11, AKAP5, ALG9, AMD1, ANKHD1, ANKIB1, ANXA5, APPL1, ARHGAP11A, ARHGAP12, ARHGAP42, ARHGEF17, ARID4B, ARRDC3,
ASXL3, ATF2, ATP2B3, BCL2L13, BCOR, BIN1, BMPR2, BTBD7, BTBD8, C6orf62, CACNA2D1, CACUL1, CADPS2, CASK, CBL, CBLL1, CCDC50, CCDC80, CCNA2, CD2AP, CDH2, CENPF, CEPT1, CHD6, CHD9,
CLASP2, CLCN3, CLCN6, CLSPN, CNOT1, COMMD7, CRBN, CSNK1A1, CSRNP3, CTNNAL1, CTNND2, CXXC5, CYB5A, DDX6, DEDD, DICER1, DLD, DMD, DNAJC13, DNMT3A, DOCK3, DOCK7, DPY19L4, DST, ECT2,
EGFR, EIF3H, EIF4E3, EIF5B, ELAPOR2, ELL2, ELMO1, ENSG00000254673, ENSG00000255330, ENSG00000256206, ENSG00000258529, ENSG00000264058, ENSG00000271741, ENSG00000285382, ENSG00000289517, EP300, ERCC1, ESRRG, ETNK1, EVI5, EXOC3, FABP3, FAM13B, FARP1, FAT1,
FEM1B, FEM1C, FER, FERRY3, FGF13, FHIP1A, FHIP2A, FLNB, FUBP1, FZD6, GABRA5, GABRG2, GALC, GFPT2, GLYR1, GMFB, GOLGA7, GRB10, GREB1L, GRM5, GSPT1, GTF2I, GTF2IRD1, H1-0, H2BC8,
HEATR6, HECTD1, HELZ, HIF1A, HINT3, HIPK1, HIPK2, HIVEP1, HIVEP2, HLF, HMGA2, HMGB2, HOOK3, IBTK, IGF1R, IGHMBP2, IGSF9B, IKBIP, INTS6, IPO5, IREB2, IRF2BP2, ITGB1BP1, ITPRID2, JARID2,
KCNH7, KDM5B, KIAA0408, KIAA1549L, KIF5A, KIF5B, KRT222, LARP4, LARP4B, LATS1, LIN54, LRBA, LRP1B, LRP2, LYPLA1, LYSET, LYST, MACROD2, MACROH2A1, MAP1LC3B2, MAP3K1, MAP3K12, MAPRE3, MAPT, MARCKSL1,
MCF2, MCM6, MED13, MED27, MEF2A, METTL9, MFSD6, MKLN1, MMS22L, MN1, MORC3, MPDZ, MTUS1, MYL12B, MYOF, NAMPT, NAP1L4, NBEAL1, NCBP3, NCOA1, NCOA2, NCOA6, NDRG3, NDUFS5, NFE2L2,
NIPBL, NKTR, NOL11, NR1D2, NR3C1, NRDC, NRG3, NTN4, NUDC, NUFIP2, OGDH, ORC4, OSBPL9, OXA1L, OXSR1, PAFAH1B1, PCLO, PCM1, PCNP, PDGFRA, PDK3, PDK4, PDZD8, PEX2, PGM1,
PHIP, PI4KA, PIK3IP1, PLRG1, PNPT1, POLDIP3, POLR2B, POP1, PPM1D, PPP2R3A, PRKAG2, PRKDC, PTPN4, PURB, QKI, RAB3GAP1, RAB5A, RAB5IF, RABEP1, RAD23A, RALGAPA1, RALYL, RAP1A, RAPGEF6, RASL10B,
RBBP6, RC3H2, RCBTB1, RELCH, RELN, RLIM, RNF180, RNF207, RNF214, ROBO1, ROCK1, RPAP3, RPL39L, RSF1, RSRP1, RTRAF, RUFY2, RUSC2, RYBP, SACM1L, SAFB2, SALL1, SCARB2, SCLT1, SELENOK,
SEPHS1, SEPTIN2, SESN3, SKIL, SLAIN2, SLC2A13, SLC43A2, SLC9A7, SLMAP, SMAD2, SMAP1, SNX2, SRGAP1, SRGAP3, SRSF11, ST13, ST8SIA3, STAT3, STAT5B, STK3, SUPT6H, SVBP, SWAP70, SYNDIG1, SYNPR,
SYT11, SZT2, TADA3, TAF15, TARS1, TBP, TERF2, TGIF2-RAB5IF, THBS1, THSD4, TIAL1, TIPARP, TM9SF2, TMCC2, TMEM181, TMEM245, TMEM35B, TNC, TNKS2, TNPO1, TOP1, TOX4, TRAPPC8, TRAPPC9, TRIM32,
TRIO, TRIP11, TRMT5, TSPAN33, TTN, UBAP1, UBE2E2, UBQLN2, UBR2, UBXN4, UGCG, UGDH, UNC13B, USP33, USP47, USP9X, VEZT, VIRMA, VPS13B, VPS13D, VPS26A, WASF3, WDR26, WDR36, WDR6,
XRN2, YES1, YTHDC2, ZHX1, ZKSCAN1, ZNF281, ZNF292, ZNF483, ZNF639

Targets supported by HITS-CLIP, PAR-CLIP (60):
- AKAP6 (A-kinase anchoring protein 6)
- ANKHD1-EIF4EBP3 (ANKHD1-EIF4EBP3 readthrough)
- ARF1 (ARF GTPase 1)
- ASH1L (ASH1 like histone lysine methyltransferase)
- ATP2A2 (ATPase sarcoplasmic/endoplasmic reticulum Ca2+ transporting 2)
- BCLAF1 (BCL2 associated transcription factor 1)
- BIRC6 (baculoviral IAP repeat containing 6)
- BNIP3L (BCL2 interacting protein 3 like)
- BRD4 (bromodomain containing 4)
- CAPRIN1 (cell cycle associated protein 1)
- CCAR1 (cell division cycle and apoptosis regulator 1)
- CCT5 (chaperonin containing TCP1 subunit 5)
- CDC27 (cell division cycle 27)
- COPB1 (coat protein complex I subunit beta 1)
- CPD (carboxypeptidase D)
- CSE1L (chromosome segregation 1 like)
- DCAF16 (DDB1 and CUL4 associated factor 16)
- DPYD (dihydropyrimidine dehydrogenase)
- DTNB (dystrobrevin beta)
- DYNC1LI2 (dynein cytoplasmic 1 light intermediate chain 2)
- ECPAS (Ecm29 proteasome adaptor and scaffold)
- GALNT7 (polypeptide N-acetylgalactosaminyltransferase 7)
- GOLGA4 (golgin A4)
- GSK3B (glycogen synthase kinase 3 beta)
- ILF2 (interleukin enhancer binding factor 2)
- ITGA2 (integrin subunit alpha 2)
- KMT2C (lysine methyltransferase 2C)
- LCOR (ligand dependent nuclear receptor corepressor)
- MACF1 (microtubule actin crosslinking factor 1)
- MAP1B (microtubule associated protein 1B)
- MAP9 (microtubule associated protein 9)
- MOB1A (MOB kinase activator 1A)
- MTF2 (metal response element binding transcription factor 2)
- MYCBP2 (MYC binding protein 2)
- MZT1 (mitotic spindle organizing protein 1)
- NCOR1 (nuclear receptor corepressor 1)
- NF1 (neurofibromin 1)
- NUP155 (nucleoporin 155)
- PAG1 (phosphoprotein membrane anchor with glycosphingolipid microdomains 1)
- PPP1R11 (protein phosphatase 1 regulatory inhibitor subunit 11)
- PRRC2C (proline rich coiled-coil 2C)
- PSMD11 (proteasome 26S subunit, non-ATPase 11)
- PTBP1 (polypyrimidine tract binding protein 1)
- QSER1 (glutamine and serine rich 1)
- RANBP6 (RAN binding protein 6)
- RMND5A (required for meiotic nuclear division 5 homolog A)
- ROCK2 (Rho associated coiled-coil containing protein kinase 2)
- SAP30L (SAP30 like)
- SIKE1 (suppressor of IKBKE 1)
- SMC3 (structural maintenance of chromosomes 3)
- SPATS2L (spermatogenesis associated serine rich 2 like)
- STYX (serine/threonine/tyrosine interacting protein)
- SYNCRIP (synaptotagmin binding cytoplasmic RNA interacting protein)
- TENT5C (terminal nucleotidyltransferase 5C)
- TM9SF4 (transmembrane 9 superfamily member 4)
- UBA1 (ubiquitin like modifier activating enzyme 1)
- UBE3C (ubiquitin protein ligase E3C)
- UBP1 (upstream binding protein 1)
- YTHDF3 (YTH N6-methyladenosine RNA binding protein F3)
- ZNF704 (zinc finger protein 704)

Targets supported by HITS-CLIP, qCLASH (1):
- RIMS2 (regulating synaptic membrane exocytosis 2)

Targets supported by PAR-CLIP (587):
ABHD17B, ABHD3, ACTN1, ACTN4, ADA2, ADAR, ADD1, ADNP, ADNP2, AGPAT3, AHI1, AKAP9, AKIRIN1, ALCAM, ALDH6A1, ANAPC11, ANKRD11, ANKRD13C, ANKRD17, AP3M1, APEH, APLP2, APOBEC1, APTX, AQR,
ARF6, ARID1A, ARID1B, ARID5B, ARPC4, ASAP1, ASB9, ASXL2, ATP1B1, ATP2B1, ATP2C2, ATP5F1A, ATP5MC3, ATP6V1B2, ATP6V1E1, ATXN7L3B, B3GALNT2, BAZ1B, BBX, BCAS4, BCL2, BCL2L11, BCORL1, BHLHE40, BICRAL,
BMI1, BNC2, BRCA2, BTBD1, BUB1, BZW1, C19orf53, CAMSAP2, CAP1, CAPZA2, CARNMT1, CBX3, CBX6, CCDC91, CCND2, CCNT1, CCNT2, CD44, CDC50B, CDC73, CDCA2, CDK12, CDK16, CDKL5, CEMIP2,
CEP55, CEP57, CERS2, CERS6, CERT1, CFL1, CHCHD10, CHM, CHRM5, CIITA, CLOCK, CLTC, CNIH1, CNKSR3, CNOT6, COL5A2, COPS7A, COQ9, COX7C, CPEB2, CPNE1, CPSF7, CREB1, CREB3L2, CRK,
CRTAP, CTPS1, CTSA, CUL2, CUX1, CYB5B, CYLD, CYP51A1, CYRIB, CYTH1, DAXX, DAZAP2, DCAF4L1, DCAF5, DCK, DCLRE1C, DDIT4, DDX17, DDX27, DDX46, DDX50, DEGS1, DENND3, DENND4C, DESI2,
DHRS3, DLAT, DLX1, DLX2, DNMBP, DNTTIP2, DSTYK, DUSP10, DUSP2, DYNC1H1, E2F7, EAF1, EED, EEF2, EFCAB14, EFTUD2, EGLN1, EHF, EIF3I, EIF3J, EIF4G1, EIF4G2, ELAVL1, ELF2, ELOF1,
ELOVL5, EMC2, EMSY, ENPP4, ERCC3, ESRP2, ETF1, ETFRF1, ETS2, EXOC8, EXPH5, FAM107B, FAM120A, FAM171B, FASN, FBN1, FBRSL1, FBXO33, FERMT2, FH, FLNA, FNBP4, FOXJ3, FOXN2, FSCN1,
FSTL5, FXR2, G3BP1, GABPA, GALNT1, GARS1, GCN1, GID4, GNB1, GNB2, GNPDA2, GOLM2, GOSR2, GPR63, GPRC5A, GRK2, GTF2A2, GTF3C2, GTPBP4, H2BC14, HACD2, HACD3, HAPSTR1, HBS1L, HCFC1,
HDLBP, HEXIM1, HIF1AN, HIPK3, HIRA, HMGCL, HMGXB4, HNRNPA1, HNRNPH2, HNRNPK, HNRNPUL2, HOXC8, HS6ST2, HSD17B11, HSP90AB1, HSP90B1, HUWE1, HYCC2, ID2, IER5, IFRD2, IGFBP3, IL16, IL33R, IL36RN,
ILKAP, ILRUN, IMPDH2, INSR, IQGAP3, IQSEC1, IRF1, ITGAV, ITGB1, ITSN1, JMJD1C, JMJD8, KAT6B, KBTBD2, KEAP1, KHSRP, KIAA1143, KIF18B, KIF23, KIF3B, KLHL11, KLHL20, KMT2A, KPNA1, KPNA6,
KRABD4, KRAS, KSR2, LAMP2, LAMTOR3, LARP1, LARS1, LCORL, LEF1, LGALSL, LIF, LMBR1, LMO4, LNPEP, LOC128125816, LRP1, LRPPRC, LRRC58, LRRC59, LRRC8C, LSM8, LUC7L3, LY6E, LYN, MAGI3,
MAL2, MAN1A1, MAP3K2, MAP3K9, MAP4, MAP4K4, MAPK1, MAPKAPK2, MAPRE1, MAT2B, MBNL1, MBP, MCCC2, MDM4, MED1, MED14, MEX3C, MIDEAS, MIER3, MKI67, MLLT3, MOB1B, MOB3B, MPLKIP, MRPL18,
MRS2, MSANTD3, MSI2, MT-CYB, MT-ND1, MTFR1, MTHFD1, MTHFD2, MTMR4, MTNAP1, MTPN, MYB, MYBPC1, MYL12A, MYO19, NAA50, NACC2, NCOA3, NDEL1, NDUFS3, NEK6, NFATC2, NFE2L1, NIN, NMD3,
NR2C2, NRBP1, NRIP1, NUCLEOLIN, NUP153, NUP188, NUP210, NUP43, NUP54, NXN, OR51F1, OR5D18, OTULIN, P4HA1, P4HB, PABPN1, PAFAH1B2, PAK2, PAK5, PALM2AKAP2, PAN3, PARD3, PARD3B, PAWR, PCBP2,
PCDH18, PCF11, PCNX4, PDE7A, PDHB, PEA15, PEG10, PHF20, PHF21A, PICALM, PIK3C2A, PIK3C3, PITPNB, PKN2, PLCB3, PLIN3, PNN, POGZ, POLD1, POU2F2, PPHLN1, PPM1A, PPP1R10, PPP2R1B, PPP2R2A,
PPP3CB, PPP3R1, PPTC7, PRDM2, PRDX2, PRKAA1, PRPF8, PRR12, PRR14L, PSMC4, PSMD2, PSMD7, PSMG2, PTBP3, PUF60, PUM1, QARS1, QRICH1, RAB11FIP2, RAB22A, RACK1, RAD21, RAD23B, RAD51D, RAE1,
RARS2, RBM18, RBM25, RDH11, REST, REV3L, RFC1, RGS1, RGS2, RHOA, RIF1, RNF111, RNF19A, RPA1, RPL11, RPL13, RPL27A, RPL37A, RPS11, RPS19, RPS24, RUBCN, S100A11, SACK1D, SACS,
SAMD10, SAMD9L, SBNO1, SCAF11, SEC24B, SEC31A, SEMA3A, SEMA4A, SENP1, SEPTIN9, SESN2, SET, SETD2, SETD5, SF1, SF3B1, SF3B3, SFPQ, SH3BP4, SH3BP5, SIRT1, SIX4, SLC12A2, SLC16A1, SLC16A2,
SLC22A3, SLC25A3, SLC25A36, SLC25A6, SLC2A1, SLC30A7, SLC44A1, SLC49A4, SLC71A1, SLC7A6, SMAD3, SMARCA4, SMC4, SMG1, SMG8, SNRNP200, SNX13, SNX27, SNX5, SP1, SP3, SP4, SPRED3, SPTBN1, SPTBN2,
SPTY2D1, SRP72, STAG2, STAM, STAT2, STAU1, STAU2, STK4, STT3A, SUGP2, SUGT1, SUN1, SUPT16H, SURF4, SYDE1, SYTL5, TAF7, TAGLN2, TANC2, TASOR2, TBC1D23, TBC1D25, TEAD1, TENT2, TENT5A,
TES, TFDP1, TFG, TGFBR1, THRAP3, TICRR, TLK1, TLNRD1, TMED8, TMEM26, TMEM87A, TNFAIP3, TNPO2, TNRC18, TNRC6A, TNRC6B, TOB1, TOGARAM1, TOMM40, TOMM5, TOR1AIP1, TP53INP1, TPD52, TPD52L2, TPM3,
TPRG1L, TPST2, TRAFD1, TRAK2, TRAM1, TRAM2, TRIB1, TRIM8, TRPS1, TRRAP, TSLIG3A, TSPAN3, TTC1, TUBGCP3, TXNDC11, TXNDC9, U2AF2, UBE2A, UBE2D1, UBE2D3, UBE2E1, UBE2V2, UBN2, UBQLN1, UHMK1,
USP10, USP31, VANGL1, VHL, VLDLR, VWA8, WASF2, WASHC5, WASL, WNT10B, XIAP, YPEL2, YWHAZ, ZBTB10, ZBTB20, ZBTB34, ZBTB37, ZBTB45, ZCCHC4, ZDHHC20, ZDHHC3, ZFC3H1, ZFP36L1, ZFP36L2, ZFP91,
ZGPAT, ZMYND19, ZNF107, ZNF275, ZNF367, ZNF431, ZNF496, ZNF644, ZNF664, ZNF800, ZNRD2, ZYG11B

Targets supported by PAR-CLIP, qCLASH (1):
RPS3

Targets supported by qCLASH (10):
HUS1, CLIC4, MSL2, NHSL3, ARL1, PDRG1, MAML1, IPO7, ENG, MT-ND5

microRNA: hsa-miR-29a-5p
